GO term: cytoskeletal adaptor activity
Species: Saccharomyces cerevisiae S288C
Database: Gene Ontology annotations
Description: The binding activity of a protein that brings together a cytoskeletal protein (either a microtubule or actin filament, spindle pole body, or protein directly bound to them) and one or more other molecules, permitting them to function in a coordinated way.
Identifier: GO:0008093
Parent terms: is a protein-macromolecule adaptor activity
Child terms with annotated genes: cytoskeletal protein-membrane anchor activity (3); spindle pole body anchor activity (1)
Aspect: molecular function
Evidence codes: IDA direct assay

Genes annotated directly (2):
- CIK1 (Cik1p): enables, IDA (has input KAR3) PMID:17382884; IDA (has input KAR3) PMID:25313961
- VIK1 (Vik1p): enables, IDA (has input KAR3) PMID:17382884

Further genes annotated to more specific terms (4):
- ARP1 (actin-related protein 1)
- SLA2 (Sla2p)
- NDC1 (Ndc1p)
- JNM1 (Jnm1p)
